Organism: Mus musculus
Source: miEAA, miRWalk GO mature

microRNAs (2):
- mmu-miR-124-3p
- mmu-miR-30e-5p

microRNA set: GO0045910 negative regulation of dna recombination
